microRNA set: GO0005742 mitochondrial outer membrane translocase complex
Species: Mus musculus
Database: miEAA, miRWalk GO mature

microRNAs (1):
mmu-miR-26a-5p
